polycystic liver disease 3
Drosophila melanogaster, Alliance of Genome Resources disease annotations

A liver disease characterized by the development of multiple liver cysts that usually becomes apparent in adulthood that has material basis in heterozygous mutation in the ALG8 gene on chromosome 11q14.

Identifier: DOID:0060976
Synonyms: PCLD3; polycystic liver disease 3 with or without kidney cysts
Parent terms: is a polycystic liver disease
Evidence codes: IEA electronic annotation

Associated genes (1):
- xit (xiantuan): implicated via orthology, IEA based on ALG8 (Hsa)
